Disease: amyotrophic lateral sclerosis type 4
Species: Rattus norvegicus
Database: Rat Genome Database disease ontology annotations
Description: An amyotrophic lateral sclerosis with juvenile onset that has material basis in mutation in the SETX gene on chromosome 9.
Identifier: DOID:0060196
Synonyms: ALS 4; ALS4; amyotrophic lateral sclerosis 4; dHMN with upper motor neuron signs; distal hereditary motor neuronopathy with pyramidal features; distal hereditary motor neuropathy with pyramidal features
Parent terms: is a Juvenile Amyotrophic Lateral Sclerosis
Evidence codes: ISO sequence orthology; ISS sequence or structural similarity

Genes annotated directly (1):
- Setx (senataxin): ISO from CTD; ISO from OMIM; ISO from ClinVar PMID:14770181; 1 more
